GO term: regulation of small GTPase mediated signal transduction
Species: Drosophila melanogaster
Database: Gene Ontology annotations
Description: Any process that modulates the frequency, rate or extent of small GTPase mediated signal transduction.
Identifier: GO:0051056
Synonyms: regulation of small GTPase-mediated signal transduction
Parent terms: is a regulation of intracellular signal transduction
Regulates: regulates small GTPase-mediated signal transduction
Child terms with annotated genes: regulation of ARF protein signal transduction (8); regulation of Rab protein signal transduction (11); regulation of Ral protein signal transduction (1); regulation of Rap protein signal transduction (1); regulation of Rac protein signal transduction (4); regulation of Rho protein signal transduction (24); regulation of Ras protein signal transduction (32); positive regulation of small GTPase mediated signal transduction (42); negative regulation of small GTPase mediated signal transduction (9)
Aspect: biological process
Evidence codes: IBA biological aspect of ancestor; IEA electronic annotation

Genes annotated directly (2):
- conu (conundrum): involved in, IBA
- RhoGAP54D (Rho GTPase activating protein at 54D): involved in, IBA

Genes annotated directly: involved in, IEA (6):
CG34408, CG5521, gig, RapGAP1, RhoGAP5A, rsh

Further genes annotated to more specific terms (80):
14-3-3epsilon, 14-3-3zeta, alph, Als2, ArfGAP1, aru, ave, betaggt-I, ca, CG13293, CG15611, CG18659, CG2113, CG30440, CG34393, CG3630, CG42674, CG43102, CG43658, CG46491, CG4853, CG5937, CG7369, CG8907, CG9098,
Cka, cnk, Crag, cv-c, cyst, dos, Efa6, Epac, Exn, Fgop2, Fnta, Gapvd1, garz, GEFmeso, Git, Hmgcr, ksr, Lztr1, mbc, Mob4, Nf1, pns, Pp1-87B, PsGEF, Pura,
Rab3-GEF, Rabex-5, RalGPS, raskol, Rgl, RhoGAP100F, RhoGAP1A, RhoGAP92B, RhoGEF2, RhoGEF3, RhoGEF4, RhoGEF64C, Rich, Rlip, Sbf, Sec71, siz, Slmap, Sos, Spec2, spri, step, Strip, sty, Sumo,
Sur-8, tor, Uba1, Zir, Ziz
